Organism: Macaca mulatta
Source: Gene Ontology annotations
Aspect: molecular function
Evidence codes: IBA biological aspect of ancestor; IEA electronic annotation

Genes annotated directly (2):
- NLGN3 (neuroligin 3): enables, IEA; IBA
- TSPAN6 (tetraspanin 6): enables, IBA; IEA

Genes annotated directly: enables, IEA (8):
NLGN4X, NLGN4Y, CA10, CPE, NLGN1, NLGN2, CA11, CLSTN3

Genes annotated directly: enables, IBA (4):
SYTL2, SYTL1, SYTL5, SYTL3

GO term: neurexin family protein binding
Binding to a neurexin, a synaptic cell surface protein related to latrotoxin receptor, laminin and agrin. Neurexins act as cell recognition molecules at nerve terminals.
Identifier: GO:0042043
Parent terms: is a signaling receptor binding
